Set: Orthokeratosis
Species: Homo sapiens
Database: Harmonizome dataset DisGeNET Gene-Phenotype Associations
Description: thickening of the stratum corneum of the epidermis (hyperkeratosis) with non-nucleated keratinocytes retained in this layer (Mammalian Phenotype Ontology, MP_0009675)
Link: https://www.disgenet.org/browser/0/1/0/C1843359
Set type: phenotype
Association: gene-phenotype associations curated from genetic association studies
Measurement: genetic association by data aggregation from genome-wide association and other genetic association studies

Genes (10):
AAGAB, CARD14, CLDN1, CSTA, DSG1, FLG2, KDF1, LIPN, LORICRIN, WNT10A
